ZBTB44 (Homo sapiens): relations recorded in curated interaction databases

ZBTB44 interacts with AGGF1 (BioGRID) [PMID 33961781]; AHCYL2 (BioGRID) [PMID 26186194]; AIM2 (IntAct/BioGRID) [PMID 25665578]; AKAP9 (BioGRID) [PMID 33961781]; AP1M1 (IntAct/BioGRID) [PMID 25416956]; APBA3 (IntAct) [PMID 26948053]; APC (BioGRID) [PMID 33961781]; APEX1 (BioGRID) [PMID 28986522]; ARHGEF2 (BioGRID) [PMID 33961781]; BLM (BioGRID) [PMID 33961781]; CAMK1G (IntAct/BioGRID) [PMID 28514442, 33961781]; CIC (BioGRID) [PMID 29844126]; CILK1 (BioGRID) [PMID 33961781]; DCAF16 (IntAct/BioGRID) [PMID 26186194, 28514442]; DDX49 (BioGRID) [PMID 33961781]; ENO1 (IntAct/BioGRID) [PMID 23414517]; ERG (IntAct) [PMID 35914814]; ESF1 (BioGRID) [PMID 33961781]; ETS2 (IntAct) [PMID 35914814]; FAM124A (IntAct/BioGRID) [PMID 25416956]; FBLN5 (BioGRID) [PMID 33961781]; FBXO7 (BioGRID) [PMID 27503909]; FOCAD (BioGRID) [PMID 33961781]; FYCO1 (BioGRID) [PMID 33961781]; GLRX3 (IntAct/BioGRID) [PMID 25416956].
ZBTB44 interacts with H4C1 (BioGRID) [PMID 30804502]; H4C11 (BioGRID) [PMID 30804502]; H4C12 (BioGRID) [PMID 30804502]; H4C13 (BioGRID) [PMID 30804502]; H4C14 (BioGRID) [PMID 30804502]; H4C15 (BioGRID) [PMID 30804502]; H4C16 (BioGRID) [PMID 30804502]; H4C2 (BioGRID) [PMID 30804502]; H4C3 (BioGRID) [PMID 30804502]; H4C4 (BioGRID) [PMID 30804502]; H4C5 (BioGRID) [PMID 30804502]; H4C6 (BioGRID) [PMID 30804502]; H4C8 (BioGRID) [PMID 30804502]; H4C9 (BioGRID) [PMID 30804502]; HUNK (IntAct) [PMID 35914814]; KLHL20 (BioGRID) [PMID 26186194]; KLHL21 (IntAct/BioGRID) [PMID 26186194, 28514442]; MAP1A (BioGRID) [PMID 33961781]; MEF2C (IntAct) [PMID 31413325]; MYH14 (BioGRID) [PMID 26186194]; NAE1 (IntAct/BioGRID) [PMID 26186194, 28514442]; NES (BioGRID) [PMID 33961781]; NOB1 (BioGRID) [PMID 33961781]; NOTCH2 (BioGRID) [PMID 33961781]; PACSIN2 (BioGRID) [PMID 33961781].
ZBTB44 interacts with PARN (BioGRID) [PMID 33961781]; POLI (IntAct/BioGRID) [PMID 25416956]; PSG9 (IntAct/BioGRID) [PMID 26186194, 28514442, 33961781]; PSMA6 (IntAct/BioGRID) [PMID 25416956]; PYHIN1 (BioGRID) [PMID 25665578]; RAD23A (IntAct/BioGRID) [PMID 25416956]; RBM6 (BioGRID) [PMID 33961781]; RBMXL1 (BioGRID) [PMID 33961781]; RFC1 (BioGRID) [PMID 33961781]; RNF123 (BioGRID) [PMID 29676528]; RSPH1 (IntAct) [PMID 35914814]; SCRIB (IntAct/BioGRID) [PMID 26186194, 28514442]; SETD2 (BioGRID) [PMID 33961781]; SMAD1 (BIND/HPRD) [PMID 15231748]; SMAD7 (BIND/HPRD) [PMID 15231748]; SMURF2 (BIND/HPRD) [PMID 15231748]; SMYD1 (IntAct/BioGRID) [PMID 25416956, 29892012, 31515488]; SNX18 (BioGRID) [PMID 33961781]; SUPT6H (BioGRID) [PMID 33961781]; TIAM1 (IntAct) [PMID 35914814]; TP53 (BioGRID) [PMID 33961781]; TRIM11 (IntAct/BioGRID) [PMID 26186194, 28514442]; UBA3 (IntAct/BioGRID) [PMID 26186194, 28514442]; USP36 (BioGRID) [PMID 33961781]; USP7 (IntAct/BioGRID) [PMID 26186194, 28514442].
ZBTB44 interacts with UTP11 (BioGRID) [PMID 33961781]; UTP18 (BioGRID) [PMID 33961781]; VHL (IntAct) [PMID 32814053]; WDFY3 (IntAct/BioGRID) [PMID 25416956]; WDR46 (BioGRID) [PMID 33961781]; WRAP73 (IntAct/BioGRID) [PMID 26186194, 28514442, 33961781]; ZGPAT (BioGRID) [PMID 33961781].